Organism: Mus musculus
Source: miEAA, GO Annotations indirect mature

microRNAs (2):
mmu-miR-190a-5p mmu-miR-149-5p

microRNA set: positive regulation of cytotoxic T cell differentiation (GO:0045585)
